GO term: sphingosine-1-phosphate phosphatase activity
Species: Xenopus laevis
Database: Gene Ontology annotations
Description: Catalysis of the reaction: sphingosine 1-phosphate + H2O = sphingosine + phosphate.
Identifier: GO:0042392
Synonyms: sphingosine-1-phosphate phosphohydrolase activity; SPP phosphatase activity; SPPase activity
Parent terms: is a lipid phosphatase activity
Aspect: molecular function
Evidence codes: IEA electronic annotation

Genes annotated directly (1):
- sgpp1.L (sphingosine-1-phosphate phosphatase 1 L homeolog): enables, IEA
